# Mirtazapine

Organism: Homo sapiens
Source: Harmonizome dataset DrugBank Drug Targets
Set type: drug
Association: protein-drug associations by manual literature curation
Measurement: association by literature curation

A tetracyclic antidepressant that has formula C17H19N3. (Chemical Entities of Biological Interest Ontology, CHEBI_6950)

Genes (27):
CYP2C8, DRD1, HTR3A, ADRB1, OPRK1, HTR7, SLC6A4, DRD5, SLC6A2, HTR2A, HRH3, ADRA2A, ADRA1B, CYP2D6, HTR2C, DRD2, SLC6A3, ADRA1A, HRH1, DRD3, CYP2C9, HTR2B, ADRA2C, ADRA1D, CYP3A4,
ADRB2, CYP1A2

Link: http://www.drugbank.ca/drugs/DB00370
